GO term: regulation of fatty acid transport
Species: Rattus norvegicus
Database: Gene Ontology annotations
Description: Any process that modulates the frequency, rate or extent of fatty acid transport.
Identifier: GO:2000191
Parent terms: is a regulation of lipid transport; is a regulation of organic acid transport
Regulates: regulates fatty acid transport
Child terms with annotated genes: regulation of icosanoid secretion (28); regulation of long-chain fatty acid import into cell (9); negative regulation of fatty acid transport (9); positive regulation of fatty acid transport (27)
Aspect: biological process
Evidence codes: IBA biological aspect of ancestor; ISO sequence orthology; ISS sequence or structural similarity

Genes annotated directly (1):
- Repin1 (replication initiator 1): acts upstream of or within, ISO | involved in, ISS; IBA; ISO

Further genes annotated to more specific terms (39):
- Acsl1 (acyl-CoA synthetase long-chain family member 1)
- Acsl4 (acyl-CoA synthetase long-chain family member 4)
- Acsl5 (acyl-CoA synthetase long-chain family member 5)
- Acsl6 (acyl-CoA synthetase long-chain family member 6)
- Agtr2 (angiotensin II receptor, type 2)
- Akt1 (AKT serine/threonine kinase 1)
- Akt2 (AKT serine/threonine kinase 2)
- Atp5pf (ATP synthase peripheral stalk subunit F6)
- Avpr1b (arginine vasopressin receptor 1B)
- Edn1 (endothelin 1)
- Eprs1 (glutamyl-prolyl-tRNA synthetase 1)
- Erfe (erythroferrone)
- Fabp3 (fatty acid binding protein 3)
- Fis1 (fission, mitochondrial 1)
- Hrh2 (histamine receptor H 2)
- Hrh3 (histamine receptor H3)
- Il1a (interleukin 1 alpha)
- Il1b (interleukin 1 beta)
- Irs2 (insulin receptor substrate 2)
- Map2k6 (mitogen-activated protein kinase kinase 6)
- Mapk9 (mitogen-activated protein kinase 9)
- Mif (macrophage migration inhibitory factor)
- Ntsr1 (neurotensin receptor 1)
- Oxt (oxytocin/neurophysin I prepropeptide)
- P2rx7 (purinergic receptor P2X 7)
- P2ry2 (purinergic receptor P2Y2)
- Pla2g10 (phospholipase A2, group X)
- Pla2g3 (phospholipase A2, group III)
- Pla2g4a (phospholipase A2 group 4A)
- Pla2g6 (phospholipase A2 group VI)
- Pla2r1 (phospholipase A2 receptor 1)
- Ptges (prostaglandin E synthase)
- Sstr4 (somatostatin receptor 4)
- Syk (spleen associated tyrosine kinase)
- Thbs1 (thrombospondin 1)
- Tnfrsf11a (TNF receptor superfamily member 11A)
- Tnfsf11 (TNF superfamily member 11)
- Tp53 (tumor protein p53)
- Trpv4 (transient receptor potential cation channel, subfamily V, member 4)
